Noc4p-Nop14p complex
Aspergillus nidulans FGSC A4, Gene Ontology annotations

A heterodimer associated with precursors of the eukaryotic small ribosomal subunit, including the 90S preribosome; involved in small subunit biogenesis.

Identifier: GO:0030692
Synonyms: Nop7 complex; Nop7 subcomplex
Parent terms: is a Noc complex; part of 90S preribosome; part of preribosome, small subunit precursor
Aspect: cellular component
Evidence codes: IBA biological aspect of ancestor

Genes annotated directly (2):
- noc4 (ribosome biosynthesis protein NOC4): part of, IBA
- ANIA_01434 (snoRNA-binding rRNA-processing protein NOP14): part of, IBA
